Organism: Canis lupus familiaris
Source: Gene Ontology annotations
Aspect: molecular function
Evidence codes: IEA electronic annotation

Genes annotated directly (1):
- SLC30A10 (solute carrier family 30 member 10): enables, IEA

GO term: calcium:manganese antiporter activity
Catalysis of the reaction: Ca2+(in) + Mn2+(out) = Ca2+(out) + Mn2+(in).
Identifier: GO:0140983
Synonyms: manganese:calcium antiporter activity
Parent terms: is a manganese ion transmembrane transporter activity; is a calcium:monoatomic cation antiporter activity
